Organism: Homo sapiens
Source: Enrichr
Each entry lists genes read from a pathway figure of a published paper.

## PMC5686720 F11
Genes: NLRX1, MAVS, TBK1, PCBP2, IRF3

## PMC6551314 F8
Genes: TG, DGAT2, DGAT1, GPAT4, LPA

## PMC7737552 F1
Genes: GSK3B, MAK, PLP2, PTEN, PDK1, MTOR, EZH2, MTDH

## PMC7999520 F8
Genes: HPGDS, EDN2, OXTR, TBXA2R, ADRA1D, NANOG, PTGS1

## PMC5532627 F2
Genes: APCS, FEN1, CCL12, XRCC4, ATM, CCL2, RAD50

## PMC7286357 F8
Genes: SOCS3, XBP1, LBP, HNF1B, CD14, TLR4

## PMC7668088 F9
Genes: INSR, STIM1, OR2W3, ORAI1, CFTR

## PMC5682923 F1
Genes: FLCN, RHEB, TFEB, PTEN, GRB10, SLC38A9, PDK1

## PMC8070500 F1
Genes: UNK, TF, JUN, TRF, FOS, TNF

## PMC7359022 F4
Genes: TLR2, MYD88, SIRT6, HMGB1, TLR4

## PMC7539770 F3
Genes: RHEB, MYC, PLP2, TSC2, TSC1, EIF4E, MTOR

## PMC7059830 F1
Genes: LDHA, FASN, FAS, MYC, CD28, HMGCR, MTOR, HK2

## PMC7229175 F7
Genes: MYD88, ARF3, PLP2, TIRAP, TLR4

## PMC7952751 F4
Genes: TRADD, ATG7, ATG14, EIF2A, ATF4

## PMC4398932 F5
Genes: MYD88, SRC, SYK, IRAK1, IRAK4, TLR4

## PMC7769953 F1
Genes: SRC, IL6, STAT3, JAK3, JAK2

## PMC7378646 F4
Genes: LATS2, YAP1, LATS1, TRIO, TAFAZZIN, MST1

## PMC7041253 F2
Genes: ABCA1, NPC2, LPL, LCAT, NPC1, LDLR

## PMC7760721 F2
Genes: AR, RYR2, APP, CALHM1, RYR1, XBP1, ATF4

## PMC7859322 F2
Genes: MMP7, GSK3B, ZEB2, PTCH1, GLI1

## PMC6826683 F10
Genes: PLK1, XIAP, AURKA, FADD, KRAS, BUB1

## PMC7996988 F8
Genes: STAT1, IRF9, IFNB1, IFNAR1, IFNAR2

## PMC6488418 F4
Genes: SYK, PRDX2, KEAP1, FYN, CD36

## PMC7407714 F3
Genes: BCR, AKT3, AKT1, AKT2, LILRB4A, LILRB4, LILRB4B

## PMC8014382 F2
Genes: BATF3, IL4, APC, SIRT7, SIRT1, MTOR, FOXP3, BATF

## PMC8018950 F3
Genes: IL33, MAPK9, IRF8, FOS, ABCG1, NFIL3, FOXP3

## PMC7040003 F5
Genes: PAK2, APC, MAK, GNRHR, CALR, CDC20, CDC25C, ATG12

## PMC3878444 F6
Genes: TLR2, IL4R, CD40, NOD2, CASP1, TREM1

## PMC7068130 F8
Genes: PLAC8, PLSCR1, PRDM16, TLR9, UCP1

## PMC6360145 F3
Genes: PDPK1, PLP2, NRG2, KRAS, GRB2

## PMC4161359 F2
Genes: AR, EGR1, JUN, FKBP5, MTOR, EZH2

## PMC7415419 F5
Genes: RHEB, TSC2, ULK1, TSC1, MTOR, ATG13

## PMC7281705 F3
Genes: EGF, SCD, PAK1, TIE1, RAC1, GRB2, GRB7

## PMC7503766 F7
Genes: APP, GAN, IGH, INA, TANK

## PMC7756807 F2
Genes: MYC, CD28, PTEN, TSC1, HIF1A, FOXP3

## PMC7865797 F1
Genes: PC, SCD, LDHA, G6PD, PCX, G6PDX, PHGDH

## PMC6352437 F8
Genes: ADIPOQ, FABP4, TG, EBP, LPL

## PMC6985208 F3
Genes: TUBA8, GSTM5, GSTM3, TUBB2B, PDHX, CAPZB, EFHC1, DNAI2

## PMC7216262 F3
Genes: EGF, CNTF, PTEN, IGF1, MTOR

## PMC3241972 F1
Genes: RHEB, MLST8, TSC2, TSC1, RICTOR, EIF4E, DEPTOR, MTOR


Collection: PFOCR Pathways 2023
